# acetylcholine receptor activity

Organism: Homo sapiens
Source: miEAA, miRPathDB GO Molecular function mature

microRNAs (1):
- hsa-miR-4755-5p
